embryonic hindgut morphogenesis (GO:0048619)
Drosophila melanogaster, FlyEnrichr library GO Biological Process 2018

Set type: genes annotated to a Gene Ontology biological process

Genes (39):
barr, bowl, byn, cad, crb, crn, ct, cv-c, Dad, dpp, drm, ecd, EcR, Egfr, fand, fkh, kkv, Kr, lin, odd, pbl, pim, put, Pvf1, Pvr,
raw, rib, shn, Smurf, sna, SPARC, thr, tnc, tor, trh, twi, vkg, wal, zip
